Set: basal ganglion
Species: Homo sapiens
Database: Harmonizome dataset TISSUES Curated Tissue Protein Expression Evidence Scores
Description: Any of four deeply placed masses of gray matter (as the amygdala) in each cerebral hemisphere. Location: The basal ganglion is located deep within the cerebral hemispheres in the telencephalon region of the brain. It consists of the corpus stratium, subthalamic nucleus and the substantia nigra. (BRENDA Tissue and Enzyme Source Ontology, BTO_0000235)
Set type: tissue
Association: protein-tissue associations by integrating evidence from manual literature curation
Measurement: association by literature curation

Genes (863):
AAGAB ABCA11P ABCB8 ABCF3 ABHD5 ABLIM2 ACAT2 ACOT7 ACSF2 ACTR3B ADAR ADCY2 ADCY3 ADGRA2 ADGRV1 AFDN AFTPH AGBL4 AGPAT5 AIDA AIF1L AIFM3 AKAP8L ALDH1L1 ALDH4A1
ALDH6A1 ALDH7A1 AMZ2 ANAPC4 ANGPT2 ANKRD28 ANKRD34A ANKRD42 ANKS1B ANO10 ANXA6 AP1S1 APBB1 ARFGAP2 ARHGAP21 ARHGAP36 ARHGEF28 ARHGEF33 ARHGEF7 ARL13B ARL8A ARNT2 ARPP19 ARPP21 ASIC2
ASMT ASPHD2 ATIC ATOH8 ATOSB ATP10B ATP13A2 ATP13A4 ATP5MC3 ATP6V1A ATP6V1B2 ATP8A2 ATXN10 ATXN7L3 B3GALT2 BAIAP3 BASP1 BCAS1 BCL7A BCL7B BCLAF3 BCORL1 BEGAIN BEST1 BLMH
BLTP2 BMPR2 BRF2 BRINP3 BRSK2 BTBD10 BTBD7 BTD BTN2A2 BUD13 C14orf132 C1orf35 C1QTNF3 C1QTNF5 CA10 CACNB4 CACNG4 CADM2 CADM4 CADPS CALB1 CALD1 CAMKK1 CAMKK2 CAMTA2
CANT1 CAP2 CAPZA2 CARM1 CCAR2 CCDC3 CCDC77 CCDC88A CCN3 CCNL2 CCSER2 CCT2 CD164 CD99L2 CDC50A CDIP1 CDK5RAP2 CELF6 CENPN CES5A CFAP52 CFAP91 CFC1 CFC1B CFLAR
CHCHD7 CHIC1 CHID1 CHMP3 CHN2 CHP2 CHRFAM7A CHRNA6 CHRNA7 CHRNB3 CIART CINP CKB CLEC18A CLIC6 CLK1 CLNS1A CNN3 CNNM3 CNTN1 COMMD1 COPB1 COPZ1 COQ6 CORO2B
COX10 CPE CPEB4 CPT1C CRELD1 CRHR2 CRTC1 CSAD CSTPP1 CUL9 CWF19L1 CX3CR1 CYB561 CYB5D2 CYCS CYFIP2 CYP2G1P CYP46A1 DAOA DAPK1 DBNDD1 DCLK2 DCTN6 DDB1 DDOST
DDX17 DDX23 DDX41 DEAF1 DEPDC4 DGKH DHX29 DMTN DNAAF1 DNAAF4 DNAH6 DNAJA1 DNAJA2 DNAJC24 DNALI1 DNER DNM1L DOP1A DPF1 DPYSL5 DRC8 DRD2 DRD5 DYNLT3 ECEL1
EFS EGLN1 EHD3 EHHADH EIF2AK1 EIF3F ELOVL7 ELP3 ELP5 EMC1 EML2 EMX2 ENO2 ENTPD6 ENTREP2 EPB41L1 EPHA4 EPOR ETV4 EVI2A EXOG EXT2 EXTL2 FAAP20 FAM171B
FAM234A FAM234B FARS2 FDFT1 FDXR FLI1 FLYWCH1 FMNL2 FN1 FOLH1 FOXJ3 FOXP2 FOXRED1 FRA10AC1 FRAS1 FRMD4A FRMPD4 FUT8 FXYD6 FYRD1 FYTTD1 GABRA2 GABRG1 GAL3ST4 GALNT11
GALNT17 GAP43 GAPT GARNL3 GBGT1 GDPD2 GEM GFRA1 GFRA3 GJB1 GK5 GLTP GM2A GMFB GNA14 GNG7 GNPDA2 GOLT1B GON4L GOT2 GPBP1 GPI GPR142 GPR155 GPR183
GPR85 GRID1 GSDME GSKIP GSS GSTM5 GTF3C3 GTPBP10 H2BC18 H3C1 H3C10 H3C11 H3C12 H3C2 H3C3 H3C4 H3C6 H3C7 H3C8 HACE1 HADHA HAP1 HARS1 HAUS8 HAX1
HDAC10 HEATR5B HEBP1 HECTD2 HLA-B HMBOX1 HMGN4 HOXA10 HOXD1 HPCAL4 HPGDS HS3ST5 HS6ST2 HS6ST3 HSP90AB1 HSPA13 HSPBP1 HTR3A HTR6 HTT HYDIN ICE1 IFIT5 IFNGR1 IFRD1
IFT22 IL34 IMP4 ING2 INTS3 IPO9 ITGA6 ITIH5 ITM2C IWS1 JAKMIP1 JAZF1 JMJD1C JMY KALRN KCNAB2 KCNC2 KCNE4 KCNH6 KCNIP3 KCNMA1 KCTD1 KCTD13 KCTD18 KDSR
KIAA0319L KIF13B KIF1A KIF1B KIF22 KIF6 KITLG KLC4 KLF10 KLF4 KLHL9 KLK7 KRABD1 L3MBTL2 LAMP5 LANCL3 LAT2 LCP1 LEF1 LGI3 LHFPL5 LHFPL6 LHX6 LINGO1 LMBR1
LMBRD1 LMCD1 LMO3 LOXL1 LPAR6 LPCAT1 LRP2BP LRRC4B LRRC4C LRRC7 LRRC70 LRRN3 LRTM2 LSM1 LSR LYPD6 LZTS2 MAD1L1 MAML2 MAMLD1 MAP1LC3A MAP1S MAP3K5 MAP7 MAP7D1
MAP9 MAPK10 MAPK9 MAPKAP1 MAPRE2 MAT2B MBD6 MBP MC4R MCAT MDH1 MEF2A MEIS3 METTL18 METTL24 MFRP MFSD8 MIB1 MIR3187 MITD1 MKKS MLANA MLH1 MON2 MOSPD2
MPDZ MPP1 MPP2 MRAP2 MRFAP1 MRPL10 MRPL11 MRTFB MSL3 MTCH2 MTHFD1 MTHFR MTMR7 MTMR9 MTRF1 MTURN MYBBP1A MYCT1 MYO16 MYO18A NAP1L6P NAPB NARS1 NCOA7 NDEL1
NDNF NDRG2 NDRG4 NDUFS1 NDUFS3 NECAB2 NEGR1 NEIL2 NEK4 NELL1 NELL2 NEMP1 NEUROD6 NFASC NFIB NFIC NGLY1 NIM1K NIPA1 NKPD1 NLK NME9 NOL9 NOTO NOVA1
NQO1 NR2E1 NRCAM NRIP2 NSD2 NSG2 NT5DC1 NTM NTRK2 NUDT12 NUDT3 NUP93 NWD1 NXPE3 NYAP1 OAT OLA1 OMA1 OPALIN OPCML OPRD1 OTUD5 OTUD6B P2RY13 PABPC5
PACSIN1 PAK6 PAPLN PAQR6 PARP9 PARS2 PCCB PCDH19 PCDH9 PCNX4 PCSK2 PDE4C PDE4DIP PDE8B PDIA6 PDP1 PDPR PDYN PEG3 PELI3 PEX10 PEX5L PGPEP1 PHACTR1 PHC3
PHF2 PHF24 PHF6 PHIP PHLPP2 PHYHIPL PI4K2A PI4KAP2 PIAS1 PIGT PIP4P1 PKD1L2 PKIB PLCD1 PLCD3 PLD6 PLEKHA5 PLEKHB1 PLEKHH1 PLLP PLPPR4 PLS3 PMS2 PNKD PNPLA5
PNPLA8 PON2 PPFIA2 PPIA PPIH PPM1F PPM1K PPME1 PPP1R9B PPP3CA PPP4R3B PRAF2 PRAG1 PRCC PRDM10 PREX1 PRICKLE4 PRKAR1B PRMT9 PRPF40B PSD2 PSMC6 PSMD10 PTER PTGES3
PTGS1 PTPDC1 PTPN5 PTPRR PUM1 PWWP3B PYCR3 QTRT1 RAB14 RAB24 RAB27B RAB2B RAB4A RAB5A RAB6B RAD52 RALB RALYL RAP1B RAP2A RAP2C RAPGEF4 RASGEF1A RBBP6 RBM25
RBM26 RBM4B RBP7 RCVRN REM1 RERG RFC5 RGL2 RGPD8 RGS14 RGS18 RGS19 RGS3 RHOT1 RHPN2 RICTOR RLBP1 RMDN3 RNF111 RNF13 RNF170 RNF20 RNF207 RNF208 ROM1
RPF1 RPN1 RPS6KC1 RRAGD RRM2B RSKR RSL1D1 RSPO3 RTP5 RUFY2 RUNDC3A RXRA S100A1 S1PR1 S1PR3 SAMD9L SARAF SASS6 SCAMP5 SCG2 SCN3B SCP2 SDHA SDHC SEC22B
SEC22C SEL1L3 SEMA4F SEPTIN2 SEPTIN3 SEPTIN4 SERINC1 SERPINI1 SESN2 SETD3 SETDB2 SETX SGIP1 SGSM3 SH3D19 SHISA5 SHISA6 SHOC2 SIAE SIRPB1 SIRT5 SKIDA1 SLC14A1 SLC16A4 SLC17A7
SLC18A2 SLC22A1 SLC22A15 SLC25A12 SLC25A23 SLC25A29 SLC26A4 SLC2A3 SLC30A8 SLC35E3 SLC37A3 SLC3A1 SLC4A10 SLC4A8 SLC60A1 SLC6A12 SLC7A10 SLCO1C1 SLCO2B1 SLF1 SMARCE1 SMC6 SMN1 SMN2 SMOC1
SMOX SNAP25 SNN SNRPF SNTG1 SOX14 SPHKAP SPIDR SPIN1 SPOCK2 SPOCK3 SPP1 SPRY2 SQSTM1 SRPRA SRSF2 STIM2 STK25 STKLD1 STMN4 STOX1 STRIP1 STUM STXBP6 STYK1
SUMO1 SUN1 SUSD1 SVOP SYBU SYNGAP1 SYP SYT1 SYT11 SYT3 SYVN1 TACO1 TAF11 TAF13 TAFA1 TAFA2 TAFA5 TARDBP TAX1BP1 TBC1D2 TDRD5 TDRD7 TENM2 TESPA1 TFE3
THAP10 THEMIS THY1 TIGD6 TIMM44 TLE5 TLK1 TMED10 TMEFF1 TMEM108 TMEM128 TMEM130 TMEM132C TMEM132D TMEM165 TMEM214 TMEM220 TMEM255A TMEM41B TMEM47 TMIE TMTC3 TMX1 TNFAIP1 TNRC6B
TNS3 TOB1 TOR1A TP53BP2 TPK1 TRAF1 TRH TRMT10B TRPM3 TSC2 TSNAX TSPAN14 TSPYL2 TTC8 TUBA8 TUSC2 TVP23A TYW1 TYW1B UBE2A UBE2E1 UBE2F UBE2G1 UBE4B UBP1
UBQLN2 UFL1 UNC5B UPK3B UQCRC1 USP12 USP16 USP34 USP39 USP43 USP54 UTP11 VASP VEZT VMA22 VPS37C VPS8 VWA8 WDR36 WEE1 WFS1 WNT10B WNT4 WTAP WWC3
WWTR1 YAF2 YIPF1 YWHAE ZBTB33 ZC3H12B ZCCHC9 ZDHHC8 ZDHHC9 ZFP82 ZMIZ2 ZMYND11 ZMYND8 ZNF133 ZNF138 ZNF180 ZNF195 ZNF324B ZNF329 ZNF34 ZNF354B ZNF439 ZNF442 ZNF506 ZNF600
ZNF611 ZNF618 ZNF620 ZNF649 ZNF658 ZNF662 ZNF664 ZNF710 ZNF826P ZNF839 ZNG1B ZSCAN1 ZSCAN18
